Experiment (factor, cell type, genome): ZBTB33 GM12878 HG19
Species: Homo sapiens
Database: ChEA3, ENCODE ChIP-seq library
Content: genes bound by the factor in one ENCODE ChIP-seq experiment

Putative targets (1336):
ABCC10, ABI1, ACADSB, ACCS, ACO2, ACTA2, ACTB, ACVR2A, ACY3, ADAT1, ADAT2, ADAT3, ADNP, ADNP2, ADSS2, AFF4, AFG3L1P, AGA, AGBL3, AGL, AHCTF1, AHCYL2, AHSA1, AHSA2P, AKAP1,
AKAP11, AKAP13, AKAP8L, AKR7A2, AKT1S1, ALDH16A1, ALDOA, ALG10B, ALKBH2, AMDHD2, AMMECR1L, ANAPC4, ANAPC5, ANG, ANKFY1, ANKRD13C, ANKRD13C-DT, ANKRD20A1, ANKRD20A2P, ANKRD20A3P, ANKRD20A4P, ANKRD36, ANKRD36B, ANKRD49, ANKRD54,
ANP32E, ANXA7, AP4E1, AP5Z1, APEX1, AQP7, AQP7P1, AQP7P3, ARF3, ARFIP2, ARHGAP11B, ARHGEF35, ARHGEF5, ARPC4, ARPC4-TTLL3, ASF1B, ASH1L, ASH2L, ASNSD1, ASPH, ASXL1, ATAD3A, ATE1, ATF2, ATF4,
ATF6, ATF6B, ATF7, ATG4A, ATP12A, ATP1A1-AS1, ATP5F1C, ATP5MC1, ATP5PB, ATP6V1H, ATR, ATXN2L, ATXN7L3B, AURKAIP1, B2M, B3GAT3, BANF1, BANP, BBS5, BCAS3, BCL7C, BCLAF1, BDNF-AS, BLVRB, BOD1L1,
BOLA2, BOLA2B, BTBD10, BTD, BTN3A2, BUB1B, BUD13, BZW1, C1RL, C1RL-AS1, CAB39L, CACYBP, CAHM, CALM1, CAMK2D, CAMK2G, CAND1, CARF, CARMIL1, CCDC144A, CCDC144BP, CCDC144CP, CCDC157, CCDC28A, CCDC47,
CCDC90B, CCL3, CCM2, CCNC, CCNG1, CCNH, CCNJ, CCNL1, CCNT1, CCT6A, CCT8, CD2AP, CD320, CD5, CD74, CDC123, CDC20, CDC26, CDC5L, CDK12, CENPB, CENPBD1P, CENPC, CENPS, CENPS-CORT,
CENPV, CEP350, CEP72, CEP76, CES2, CETN2, CETN3, CFAP53, CFAP70, CGRRF1, CHAC2, CHAF1A, CHAMP1, CHERP, CHFR, CHIC2, CHMP1A, CHMP4A, CHMP6, CHRAC1, CHST7, CHUK, CHURC1, CHURC1-FNTB, CIAO1,
CIAO2B, CIAPIN1, CIP2A, CLCN2, CLP1, CLPB, CLPTM1, CLPX, CNNM2, CNP, CNPY2, CNTROB, COASY, COMMD4, COPB2, COPS3, COQ2, COQ3, COQ6, COQ9, COX11, COX7B, CPSF3, CREBZF, CSDE1,
CT45A2, CT45A3, CT45A5, CTDP1, CTNNA1, CUEDC2, CUL3, CUL5, CYB561D1, CYB5D1, CYB5D2, CYC1, CYP4F11, CYP51A1, DALRD3, DARS1, DBF4B, DBR1, DCAF11, DCAF16, DCAF17, DCAF6, DCAF8, DCAKD, DCTN2,
DDHD2, DDX11, DDX11L1, DDX11L10, DDX11L2, DDX11L9, DDX12P, DDX19A, DDX20, DDX3X, DDX41, DDX42, DDX56, DENR, DFFA, DGUOK, DHDDS, DHFR2, DHRS13, DHX37, DIDO1, DIS3, DLX1, DMXL1, DNAJA3,
DNAJC15, DNAJC27, DNAJC27-AS1, DNM1P41, DNTTIP2, DPP9, DRC4, DRG1, DSE, DTWD1, DTYMK, DUSP2, DUX4, DUX4L2, DUX4L3, DUX4L4, DUX4L5, DUX4L6, DUX4L7, DUX4L8, DYNLT2, DZIP3, ECHS1, ECSIT, EDEM3,
EEF1G, EEF2KMT, EFHC1, EFL1, EGR1, EHD1, EIF1AD, EIF2AK2, EIF3A, EIF3L, EIF4A2, EIF4A3, EIF5, EIF5B, EMD, EML3, ENO4, ENOPH1, EP400, EP400P1, ERCC6L2-AS1, ERGIC2, ERH, ERICH6, ERLIN2,
ESF1, ETF1, ETFA, ETFDH, ETV5, EXO5, EXOC8, EXOSC10, EXOSC3, FADD, FAH, FAHD1, FAM117B, FAM135A, FAM138A, FAM138B, FAM138C, FAM138E, FAM138F, FAM161B, FAM27B, FAM27C, FAM50B, FAM66A, FAM66B,
FAM66E, FAM76A, FAM86B1, FAM86B2, FAM86C1P, FAM86C2P, FAM86DP, FAM86EP, FAM86FP, FAM86HP, FAM95B1, FANCC, FANCG, FAR2P1, FAS, FAS-AS1, FASTKD2, FBN1, FBXO46, FCMR, FCSK, FDPS, FGF11, FGF7P3, FGF7P6,
FGFR1OP2, FITM2, FKBP5, FKBPL, FLVCR1, FLVCR1-DT, FNBP4, FNTA, FOXD4L3, FOXD4L4, FOXD4L5, FOXK2, FOXP2, FRG1, FRG1BP, FSIP1, FTCDNL1, FTO, FUBP1, FUNDC2, FUS, FZD6, GATM, GBA1, GCA,
GDI2, GET4, GGA1, GGA3, GGH, GGNBP2, GGTLC2, GINS4, GJD3, GLCE, GLIDR, GLOD4, GLUD1, GMPPA, GNRHR2, GOLGA8CP, GOLGA8DP, GOLGA8EP, GOLM2, GORASP2, GPATCH3, GPBP1, GPC2, GPN3, GPR19,
GRB2, GRK4, GRWD1, GSK3A, GSTA4, GSTO2, GTF2A1, GTF2H2, GTF2H2B, GTF2H2C, GTF2H2C_2, GUSBP2, GUSBP3, GUSBP9, H1-2, H1-3, H1-4, H1-5, H2AC11, H2AC12, H2AC13, H2AC14, H2AC15, H2AC16, H2AC17,
H2AC18, H2AC19, H2AC20, H2AC21, H2AC25, H2AC4, H2AC6, H2AC7, H2AC8, H2BC10, H2BC11, H2BC12, H2BC13, H2BC14, H2BC15, H2BC17, H2BC18, H2BC20P, H2BC21, H2BC26, H2BC3, H2BC4, H2BC5, H2BC6, H2BC7,
H2BC8, H2BC9, H2BP1, H3-3B, H3C10, H3C11, H3C12, H3C13, H3C14, H3C15, H3C2, H3C3, H3C4, H3C7, H3C8, H4C11, H4C12, H4C13, H4C14, H4C15, H4C16, H4C2, H4C3, H4C5, H4C8,
HACL1, HAGH, HASPIN, HBQ1, HCFC1R1, HCG11, HDAC10, HDAC6, HELLS, HELQ, HERC1, HERC2, HERC2P2, HERC2P3, HERPUD2, HEXD, HIBCH, HIGD2A, HLA-DRB5, HMBOX1, HMGB3, HMGCS1, HMOX2, HNRNPA0, HNRNPDL,
HNRNPH3, HNRNPK, HSBP1, HSP90AB1, HSPA13, HSPA4, HSPA4L, HSPH1, ICMT, IDH3G, IFITM2, IFITM3, IFT38, IFT46, IFT80, IKZF5, ILF3, IMP3, INKA2, INO80, INTS13, INTS4P2, INTS9, IREB2, ITGB1BP1,
JOSD2, KAT6A, KAZALD1, KBTBD6, KBTBD7, KIAA1191, KIF18B, KIF24, KIN, KLHL24, KLHL8, KMT2C, KPNA2, KSR2, LAMP1, LARP1B, LARS1, LIMS3, LIMS4, LIN37, LIN7C, LINC00115, LINC00240, LINC00273, LINC00304,
LINC01138, LONP2, LPXN, LRR1, LRRC28, LRSAM1, LRTOMT, LSM14A, LSM3, LTV1, LUC7L3, LYRM2, LYRM7, LYSMD1, MAD1L1, MAD2L1, MAF1, MAFF, MAGOHB, MAK16, MAP10, MAP2K2, MAP3K7, MAPK14, MAPKAPK5,
MARCHF7, MAU2, MBTPS1, MCCC2, MCM3AP, MCM4, MDH1B, MDH2, MED1, MED22, MEPCE, METTL16, METTL2B, METTL8, MFSD8, MICOS10, MICU2, MINK1, MIR1324, MIR142, MIR1538, MIR191, MIR3143, MIR3177, MIR3180-1,
MIR3180-2, MIR3180-3, MIR3180-4, MIR3180-5, MIR3184, MIR3648-1, MIR3675, MIR3678, MIR3689A, MIR3689B, MIR3689D2, MIR3689E, MIR3689F, MIR3912, MIR3944, MIR423, MIR425, MIR4470, MIR4482, MIR4485, MIR4523, MIR4734, MIR4781, MIR658, MIR659,
MIR663A, MIR663B, MIR762, MIR766, MIR933, MKKS, MMS22L, MOB1A, MOB1B, MOB4, MORC2-AS1, MPC2, MRE11, MRM3, MRPL12, MRPL57, MRPS14, MRPS16, MRPS18C, MRPS22, MRPS25, MRPS7, MRTFB, MST1, MST1P2,
MTF2, MTFR1L, MTHFD1, MTMR8, MTRF1L, MTRNR2L1, MTRNR2L10, MTRNR2L2, MTRNR2L3, MTRNR2L6, MTRNR2L8, MUTYH, MYEF2, MYH10, MYL6B, MYO19, MYSM1, NAA35, NAA38, NACA, NANP, NANS, NAT10, NBPF10, NBPF11,
NBPF15, NBPF7P, NBPF9, NCAPG, NCAPG2, NCF1, NCF1B, NCF1C, NCOA4, NCOA7, NDUFA11, NDUFA7, NDUFAF3, NDUFB6, NDUFS7, NDUFV2, NFAT5, NFATC3, NFE2L1, NFYB, NFYC, NIF3L1, NKIRAS1, NKRF, NKTR,
NMB, NMD3, NMRAL1, NMT1, NOA1, NOC3L, NOCT, NOL11, NOL9, NOMO2, NOP14, NOP16, NOP58, NOTCH2, NOTCH2NLA, NPIPB3, NPM1, NPRL3, NPTN, NRBF2, NSDHL, NSRP1, NSUN3, NSUN5P1, NSUN5P2,
NSUN7, NT5DC2, NUCKS1, NUCLEOLIN, NUDT19, NUDT2, NUDT5, NUMA1, NUP133, NUP37, NUS1, OFD1, OR2T1, OR2T2, OR2T27, OR2T35, OR4F16, OR4F21, OR4F29, OR4F3, OSGEP, PA2G4, PABIR1, PACS2, PAICS,
PALS1, PARG, PARP2, PARP8, PAXBP1, PBLD, PCMTD1, PDCL3, PDE12, PDPR, PDRG1, PDS5A, PEBP1, PEX11B, PEX26, PEX3, PFKFB2, PFN1P2, PGAM5, PGLS, PHB1, PHF12, PHF5A, PHF8, PIBF1,
PIGN, PIGP, PIGW, PIH1D1, PIK3R2, PILRB, PKD1, PKD1P1, PKIG, PKNOX1, PLD2, PLEKHG2, PLEKHM1P1, PMF1, PMF1-BGLAP, PMS2P1, PMS2P2, PMS2P5, PMVK, PNN, PNPLA2, POLDIP3, POLE, POLE3, POLG,
POLR1B, POLR1C, POLR2A, POLR2B, POLR2E, POLR2H, POLR2J, POLR2J2, POLR2J3, POLR2J4, POLR3A, POM121, POMZP3, POP7, POU4F1, PPAN, PPAN-P2RY11, PPAT, PPCDC, PPIAL4D, PPIAL4E, PPIAL4F, PPIL3, PPM1D, PPM1G,
PPOX, PPP1CC, PPP1R12A, PPP1R15A, PPP1R2, PPP1R42, PPP4R3B, PPP6R1, PRC1, PRDM4, PRDX1, PRDX4, PRKACA, PRKCH, PRKDC, PRPF4, PRPF40B, PSMB2, PSMB3, PSMD10, PSMD2, PSMD5, PSMG1, PSPH, PTGES3,
PTGR2, PTPMT1, PTPN1, PTPN4, PTRH2, PUF60, PURA, PXMP2, PYROXD1, QKI, QRICH1, R3HDM1, RAB1B, RAB33B, RAB34, RAB35, RAB3A, RAB40B, RAB5C, RAB7A, RACGAP1, RAD23A, RAD51, RAD9B, RALBP1,
RAMAC, RAPGEF6, RASA4, RBBP7, RBM15, RBM26, RBM26-AS1, RBM39, RBM4B, RBM8A, RBPJ, RC3H2, RCC1, RELCH, REV3L, REXO1L1P, REXO1L2P, RFC3, RFC5, RFX1, RGPD5, RGPD6, RGPD8, RIBC1, RIBC2,
RIC8B, RICTOR, RMI1, RNASE4, RNASEH2C, RNF123, RNF151, RNF167, RNF187, RNPC3, RNU11, RNU12, RNU4ATAC, RNU6ATAC, ROM1, RPGRIP1L, RPL10A, RPL12, RPL15, RPL17, RPL23, RPL23A, RPL23AP53, RPL24, RPL26,
RPL27A, RPL3, RPL38, RPL4, RPL41, RPL7A, RPP38, RPPH1, RPS11, RPS15, RPS15A, RPS19, RPS2, RPS28, RPS29, RPS3A, RPS6, RPS7, RPS9, RRAGA, RRN3P1, RRN3P2, RRN3P3, RSL24D1, RUMY1,
RUMY2, RUMY4, S1PR4, SACM1L, SAMD8, SAP18, SAR1A, SAXO2, SBDS, SBDSP1, SCAMP1, SCAMP3, SCAMP4, SCAMP5, SCNM1, SCO2, SCRIB, SEC22C, SEC23B, SEC61A1, SEC62, SEC63, SENP7, SEPTIN10, SEPTIN7,
SERBP1, SETD1B, SETD5, SETDB2, SF1, SF3A1, SFI1, SGSM2, SH3GL1, SHARPIN, SHF, SHLD2, SHPRH, SIRT5, SKA3, SLC12A2, SLC12A2-DT, SLC15A4, SLC25A11, SLC25A28, SLC25A33, SLC25A4, SLC35A2, SLC35B4, SLC39A9,
SLC46A3, SLC66A1, SLC7A5, SLC7A5P1, SLC7A5P2, SLC9B2, SLU7, SLX1A, SLX1A-SULT1A3, SLX1B, SLX1B-SULT1A4, SMARCA5, SMARCAD1, SMARCAL1, SMARCC1, SMARCD2, SMC1A, SMC1B, SMC4, SMC5, SMG1, SMG5, SMG7, SMG7-AS1, SMN1,
SMN2, SMNDC1, SNAPC2, SNAPC3, SNAR-B1, SNAR-B2, SNAR-C3, SNAR-C4, SNAR-D, SNHG3, SNHG9, SNORA21, SNORA3A, SNORA64, SNORA78, SNORD105, SNORD12, SNORD12B, SNORD12C, SNORD16, SNORD18A, SNORD1C, SNORD2, SNORD24, SNORD35B,
SNORD36A, SNORD36B, SNORD42B, SNORD43, SNORD58A, SNORD58B, SNRNP70, SNRPA, SNRPC, SNRPG, SNX5, SOWAHC, SP2, SPA17, SPAG16, SPATA2, SPC25, SPDL1, SPDYE1, SPDYE2, SPDYE5, SPDYE6, SPDYE8, SPTBN4, SPTSSA,
SPTY2D1, SRCAP, SREK1, SRGAP2B, SRP19, SRRT, SRSF10, SRSF4, SRSF5, SSBP4, SSR1, SSR4, STAG3, STAG3L1, STAG3L2, STAG3L3, STAT1, STAT3, STK25, STK38L, STRIP1, STXBP4, STYXL1, SUGP1, SUGT1,
SUPT5H, SUV39H1, SVIP, SYNGR2, SYP, TAB2, TAB3, TADA3, TAF1D, TAF7, TAOK1, TARDBP, TARS3, TAS1R1, TASOR2, TBC1D17, TBC1D3, TBC1D3B, TBC1D3C, TBC1D3F, TBC1D3G, TBC1D3H, TBC1D5, TCEANC2, TCERG1,
TCF3, TCP10L3, TCTN1, TDRKH, TEKT4P2, TERC, TEX9, TFDP1, TFIP11, TFRC, TGOLN2, THADA, THAP1, THAP2, THAP7, THAP7-AS1, THAP9, THOC6, THSD1P1, TIMM10B, TIMM17A, TIMM22, TIMM23, TIMM50, TIPIN,
TLE3, TLK2, TMCO1, TMED2, TMEM107, TMEM11, TMEM127, TMEM160, TMEM18, TMEM183A, TMEM183BP, TMEM209, TMEM255A, TMEM41B, TMEM59, TMEM79, TMEM88, TMPO, TMPRSS9, TMSB4X, TNFSF14, TOE1, TOPORS, TOR1A, TP53,
TPTE2P6, TRA2A, TRAF3IP2-AS1, TRAPPC1, TRAPPC2, TRAPPC2B, TRIM24, TRIM37, TRIM7, TROAP, TSFM, TSPOAP1, TSPYL1, TSPYL4, TSPYL5, TSR1, TTC14, TTC23, TTC28, TTC3, TTC32, TTI2, TUBGCP5, TUT4, TWF2,
TXNDC9, TXNL1, TYW1, TYW1B, UBALD1, UBC, UBE2D2, UBE2N, UBE2Q2P2, UBE3A, UBR3, UCKL1, UFC1, UHRF2, ULBP3, ULK3, UPF2, UPF3A, UPF3B, UQCR10, USP39, USP47, USP53, USP9X, VANGL2,
VDAC3, VMAC, VMP1, VPS29, VRK1, VTI1B, WASH2P, WASH3P, WASH5P, WASH7P, WASHC1, WASHC2A, WASHC2C, WASHC2EP, WASHC4, WDR12, WDR19, WDR27, WDR44, WDR59, WDR6, WDR73, WDR74, WDR77, WDR89,
WHAMMP2, WHAMMP3, WNK3, WRAP53, WRAP73, WRNIP1, WWOX, XPC, XRN2, YBEY, YIPF3, YOD1, YY1, ZBED11, ZBTB1, ZBTB2, ZBTB20, ZBTB25, ZBTB4, ZBTB42, ZBTB6, ZC3H10, ZCCHC14, ZCWPW1, ZDHHC4,
ZDHHC5, ZFAS1, ZFC3H1, ZFP30, ZFP91, ZFP91-CNTF, ZHX1, ZKSCAN2, ZMAT5, ZMYM3, ZNF136, ZNF140, ZNF219, ZNF236, ZNF24, ZNF260, ZNF286A, ZNF286B, ZNF302, ZNF317, ZNF341, ZNF345, ZNF346, ZNF384, ZNF414,
ZNF416, ZNF420, ZNF443, ZNF444, ZNF500, ZNF512B, ZNF527, ZNF547, ZNF548, ZNF559, ZNF559-ZNF177, ZNF566, ZNF568, ZNF582, ZNF587, ZNF596, ZNF614, ZNF697, ZNF717, ZNF790, ZNF799, ZNF827, ZNF829, ZNF850, ZNFX1,
ZNG1A, ZNG1B, ZNG1C, ZNG1E, ZNG1F, ZRANB3, ZW10, ZWILCH, ZYG11A, ZZEF1, ZZZ3
